GO term: inositol bisphosphate phosphatase activity
Species: Canis lupus familiaris
Database: Gene Ontology annotations
Description: Catalysis of the reaction: myo-inositol bisphosphate + H2O = myo-inositol phosphate + phosphate.
Identifier: GO:0016312
Parent terms: is a inositol phosphate phosphatase activity
Child terms with annotated genes: inositol-1,4-bisphosphate 1-phosphatase activity (2)
Aspect: molecular function
Evidence codes: IBA biological aspect of ancestor; IEA electronic annotation

Genes annotated directly (1):
- INPP5K (inositol polyphosphate-5-phosphatase K): enables, IBA; IEA

Further genes annotated to more specific terms (2):
- INPP1 (inositol polyphosphate-1-phosphatase)
- BPNT1 (3'(2'), 5'-bisphosphate nucleotidase 1)
